proximal genital tubercle
Mus musculus, Alliance of Genome Resources curated wild-type expression

Identifier: EMAPA:38180
Parent terms: part of genital tubercle
Child terms with annotated genes: proximal genital tubercle of male (24); proximal genital tubercle of female (26)
Aspect: anatomical structure

Genes expressed here (1):
- Krt5 (keratin 5): (TS21, RNA in situ) PMID:20510229

Further genes annotated to more specific terms (28):
Apcdd1, Col17a1, Cxcl14, Dlx1, Dlx6os1, Dsc3, Dsg2, Efna1, Frzb, Gja1, Gjb2, Hoxb13, Hs3st3b1, Igfbp2, Kcnk1, Krt15, Krt6a, Lef1, Mybpc1, Osr2, Prdm1, Serpinb3b, Shox2, Smoc2, Sostdc1,
Tspan12, Wif1, Wnt7a
